# RNA processing

Organism: Xenopus tropicalis
Source: Gene Ontology annotations
Aspect: biological process
Further genes annotated only to more specific terms: 499
Evidence codes: IBA biological aspect of ancestor; IEA electronic annotation

Any process involved in the conversion of one or more primary RNA transcripts into one or more mature RNA molecules.

Genes annotated directly: acts upstream of or within, IEA (74):
- larp7 (La ribonucleoprotein domain family member 7)
- trmt2b (tRNA methyltransferase 2 homolog B)
- rtcb (RNA 2',3'-cyclic phosphate and 5'-OH ligase)
- mrpl44 (mitochondrial ribosomal protein L44)
- nsun4 (NOP2/Sun RNA methyltransferase 4)
- zfc3h1 (zinc finger, C3H1-type containing)
- LOC108648826 (cleavage stimulation factor subunit 3-like)
- sugp1 (SURP and G-patch domain containing 1)
- larp6l (la ribonucleoprotein 6, translational regulator like)
- dkc1 (dyskeratosis congenita 1, dyskerin)
- LOC105947458 (cleavage stimulation factor subunit 3-like)
- nsun3 (NOP2/Sun RNA methyltransferase family member 3)
- LOC100496477 (cleavage stimulation factor subunit 3)
- ddx54 (DEAD-box helicase 54)
- snrpd3 (small nuclear ribonucleoprotein D3 polypeptide)
- LOC100498023 (transmembrane protein KIAA1109-like)
- LOC101735090 (cleavage stimulation factor subunit 3-like)
- exosc8 (exosome component 8)
- LOC100491871 (cleavage stimulation factor subunit 3-like)
- trub1 (TruB pseudouridine (psi) synthase family member 1)
- XB5939409 (provisional ortholog of cleavage stimulation factor subunit 3)
- sf3a1 (splicing factor 3a subunit 1)
- pdcd11 (programmed cell death 11)
- LOC116410379 (cleavage stimulation factor subunit 3-like)
- tarbp1 (TAR (HIV-1) RNA binding protein 1)
- cherp (calcium homeostasis endoplasmic reticulum protein)
- pop7 (POP7 homolog, ribonuclease P/MRP subunit)
- sfswap (splicing factor SWAP)
- trub2 (TruB pseudouridine (psi) synthase family member 2)
- rbm8a (RNA binding motif protein 8A)
- crnkl1 (crooked neck pre-mRNA splicing factor 1)
- prpf39 (pre-mRNA processing factor 39)
- srsf3 (serine/arginine-rich splicing factor 3)
- pop4 (POP4 homolog, ribonuclease P/MRP subunit)
- u2surp (U2 snRNP associated SURP domain containing)
- lsm4 (LSM4 homolog, U6 small nuclear RNA and mRNA degradation associated)
- utp6 (UTP6 small subunit processome component)
- sugp2 (SURP and G-patch domain containing 2)
- rbm17 (RNA binding motif protein 17)
- LOC116410384 (cleavage stimulation factor subunit 3-like)
- ssb (Sjogren syndrome antigen B)
- exosc9 (exosome component 9)
- trmt61a (tRNA methyltransferase 61A)
- LOC108647437 (cleavage stimulation factor subunit 3-like)
- exosc10 (exosome component 10)
- xab2 (XPA binding protein 2)
- LOC105947167 (cleavage stimulation factor subunit 3-like)
- wbp11 (WW domain binding protein 11)
- zranb2 (zinc finger RANBP2-type containing 2)
- trmt2a (tRNA methyltransferase 2 homolog A)
- rcl1 (RNA terminal phosphate cyclase-like 1)
- pnpt1 (polyribonucleotide nucleotidyltransferase 1)
- larp6 (La ribonucleoprotein 6, translational regulator)
- prpf39.2 (PRP39 pre-mRNA processing factor 39 homolog, gene 2)
- sart3 (squamous cell carcinoma antigen recognized by T cells 3)
- trnt1 (tRNA nucleotidyl transferase, CCA-adding, 1)
- fus (FUS RNA binding protein)
- nol9 (nucleolar protein 9)
- adat1 (adenosine deaminase, tRNA-specific 1)
- clp1 (cleavage factor polyribonucleotide kinase subunit 1)
- cstf3 (cleavage stimulation factor, 3' pre-RNA, subunit 3)
- LOC101734304 (transmembrane protein KIAA1109-like)
- cpsf3 (cleavage and polyadenylation specific factor 3)
- cstf3l (cleavage stimulation factor subunit 3 like)
- rtca (RNA 3'-terminal phosphate cyclase)
- exosc1 (exosome component 1)
- rpp21 (ribonuclease P/MRP 21kDa subunit)
- snrpd1 (small nuclear ribonucleoprotein D1 polypeptide)
- drosha (drosha ribonuclease type III)
- prpf6 (pre-mRNA processing factor 6)
- mrm3 (mitochondrial rRNA methyltransferase 3)
- dicer1 (dicer 1, ribonuclease III)
- LOC116406745 (cleavage stimulation factor subunit 3-like)
- nop2 (NOP2 nucleolar protein)

Genes annotated directly: acts upstream of or within, IEA | involved in, IBA (5):
adad1, adad2, adar, adarb1, adarb2

Genes annotated directly: involved in, IBA (5):
isg20l2, aen, sco2, rexo4, zcchc8

Identifier: GO:0006396
Parent terms: is a primary metabolic process; part of gene expression; part of RNA biosynthetic process
Child terms with annotated genes: tRNA-type intron splice site recognition and cleavage (3); mitochondrial RNA processing (11); RNA 5'-end processing (26); rRNA processing (150); mRNA processing (238); tRNA processing (107); RNA splicing (192); snRNA processing (28); RNA 3'-end processing (81); sno(s)RNA processing (9); regulatory ncRNA processing (30)
